Set: negative regulation of vascular endothelial growth factor receptor signaling pathway
Species: Homo sapiens
Database: Harmonizome dataset GO Biological Process Annotations
Description: Any process that stops, prevents, or reduces the frequency, rate or extent of vascular endothelial growth factor receptor signaling pathway activity. (Gene Ontology, GO_0030948)
Link: http://amigo.geneontology.org/amigo/term/GO:0030948
Set type: biological process
Association: gene-biological process associations from curated gene annotations
Measurement: association by literature curation

Genes (7):
- CNMD (chondromodulin)
- NEDD4 (NEDD4 E3 ubiquitin protein ligase)
- DAB2IP (DAB2 interacting protein)
- PDCD6 (programmed cell death 6)
- PTPN1 (protein tyrosine phosphatase non-receptor type 1)
- MMRN2 (multimerin 2)
- HHEX (hematopoietically expressed homeobox)
